Gustatory areas
Mus musculus, Enrichr library Allen Brain Atlas

Set type: genes expressed above or below the brain average in a brain structure
Resource: http://www.brain-map.org/

Up-regulated or higher (301):
4833439L19Rik, Abcb11, Abcc9, Abl1, Abtb1, Acbd6, Aco1, Actn4, Actr2, Adam10, Adamts9, Adgra2, Adh5, Afap1l1, Aga, Ager, Akirin1, Aldh1b1, Aldh3a1, Alg6, Alkbh8, Anapc13, Angel2, Ankra2, Ap3s1,
Ap4s1, Apom, Armc8, Asah1, Ascc1, B4galt6, Bag4, Bmp4, Bmp8a, Bnip3, Bok, Brd7, C10ORF90, C11ORF57, C12ORF71, C17ORF49, C19ORF60, C3ORF14, C4ORF26, C4ORF33, C5ORF52, C6ORF203, Cant1, Casp3, Ccdc81,
Ccdc86, CCL21, Ccl5, Cd180, Cdc34, Cdo1, Cep55, Chit1, Chrnd, Cibar1, Clspn, Cnnm3, Cnot1, Cnr2, Commd4, Cpa5, Crnkl1, Ctnna2, Cwc22, Cwc25, Cyb5b, Cyld, D130043K22Rik, Dab2ip, Ddx27,
Dhx57, Diablo, Disc1, Dkk2, Dnajc17, Dnase2b, Dolpp1, Dut, Eefsec, Efhd2, Efna1, Eif2b4, Eipr1, Eloc, Emd, Emid1, Enpp6, Ep300, Epn2, Ercc4, Esrp1, Exosc2, Fancg, Fat1, Fat3,
Fbf1, Fbxo42, Fgd2, Fgl1, Fzd2, Gadl1, Gbp5, Gcc1, Gcc2, Gimap8, Glis1, Gmip, Grpr, Gsdma, Gtf2f2, Hao2, Hddc3, Helb, Hint2, Hnf1a, Hnrnpf, Hoxb2, Hoxc11, Hoxc6, Htr2a,
Igdcc3, Ino80, Insig2, Itga2b, Kat14, Elk3, Kcnmb3, Kctd10, Kctd11, KIAA0101, Kif23, Kiss1, Lamb3, Larp1, Leng9, Lgals12, Lins1, LOC100129361, Lrrc57, Lrriq1, Lyzl1, Macrod2, Mbd2, Meaf6, Med1,
Mef2b, Mertk, Hgf, Mex3a, Mindy4, Mip, Mixl1, Moap1, Mob1a, Mocs2, Mgat2, MORC2, Mpdu1, Mrm3, Mrpl37, Mrpl58, Mrps21, Mrps5, Mms19, Msh4, Msln, Myl4, Myo10, Myof, Naa16,
Naa25, Nagk, Nanog, Nanos2, Ndst2, Ndufc2, Nexn, Nfatc4, Nfia, Nmur2, Npat, Nudcd3, Nudt14, Omg, Oprk1, Or10p1, OR7C1, Paics, Pak5, Pakap, Paox, Pcdha6, Pcif1, Pcsk9, Pde4b,
Pdgfa, Pias4, Pigk, PIH1D3, Pik3r5, Pir, Pitx3, Pkdrej, Plaur, Plk4, Plod2, Polr2k, Pou2f2, Ppfia3, Ppp1r3f, Ppp1r9b, Ppp6c, Prkci, Prph2, Prph, Ptgs1, Ptrh2, Rab9, Rabif, Rad18, Rars2,
Rcsd1, Rdh12, Rnf130, Rnf138, Rnf151, Rtl1, Rufy4, Rusc2, Samd4b, Samd7, Scn11a, Scyl1, Sdk1, Selplg, Sh3gl3, Slc10a7, Dda1, Slc25a44, Slc30a4, Slc49a4, Slc5a1, Slc68a1, Slitrk5, Slpi, Snrpb2,
Snx18, Sox18, Spg11, Spire1, Add1, Srr, Ssr4, St14, St6gal2, Stub1, Synpo2l, Taok1, Tbrg1, Tcea3, Tex10, Timm22, Timm8b, Tlx2, Tmem39b, Tmpo, Trappc2l, Trmt61a, Trp53inp1, Trpc4ap, Tslp,
Ttc7, Tyrobp, Tyw2, Ubl5, Usp10, Utp25, Vkorc1l1, Vps53, Vps72, Vps8, Wdr12, Wdr33, Wsb2, Xrcc6, Yap1, Yju2, Ypel3, Zc3h6, Zfp366, Zfp410, Zfp637, Zfp697, Zfyve27, Zmat5, Zmynd15

Down-regulated or lower (300):
Itgb3bp, Utf1, Cwc15, Hmga1, Tmem47, Cdh23, Creb3l1, Lilrb4a, C2ORF61, Slc35a3, Dlk1, Hdc, Rgs3, Ttc4, Cblif, Cldn4, Slc18a2, Ptger1, Grb10, Zfp608, Ubqlnl, Ube2t, Kcnh8, Mfsd6l, Tafa4,
Lrrc20, Pou4f1, Il31ra, Rps17, Tssk4, Jam2, Cyp26b1, Hopx, Ccdc146, Lyrm1, Emp1, Mtm1, Ptges3l, Stat3, Serping1, Vav1, Gmps, Gulp1, Sufu, Krt81, Caprin2, Thumpd1, Nars2, Sh3tc2, Tmem106c,
Izumo3, Actr5, Vsx2, Npff, Zcchc17, Ano2, Dpep2, Slc38a4, Epyc, S100a16, Baiap3, Ppie, Tmem80, Maoa, Slc11a2, Atad5, Mfsd2a, Itgb1, Pde6b, Mgmt, Sntb1, Cmtm8, Tmem14c, Anxa4, Fchsd2,
Rnf170, Taf9b, Kctd8, Rab9b, Pigt, C1ORF106, Cib1, Prkag3, Cfd, Enpep, Dhrs7c, C2ORF81, Pbld1, Tnfsf13b, Stk33, Kirrel2, Tlr7, Tektl1, Pla2r1, Mfng, C5ORF46, Tas2r142-ps5, Masp2, Slc39a12, Fermt3,
Dcn, Mki67, Pkd2l1, Pah, Mill2, Tpcn2, Parva, Tspan10, Wdr31, Aldh9a1, Mcm8, Sgcg, Hyal1, Get1, Sp1, C19ORF38, Fam184a, Pla2g12a, Tanc1, Alpk3, Fxyd4, Bicc1, Igf2, Slc13a3, Il27ra,
Rarres2, Suv39h2, Lhx5, Klrg2, Pdlim2, Sult6b1, Zdhhc12, Fam89b, Chpt1, Slc25a15, Amy2b, Pank2, MAGEA11, Slc35f4, C1ORF50, Tbc1d16, Glra1, Slc16a3, Pmp22, Ltbp1, Gdpd4, Dpysl3, Depdc1a, Clic6, Gjb5,
Smc5, Sil1, Gnb3, Adad2, Yod1, Gpc4, Naa30, Agtrap, Chad, Bcs1l, Gpr156, Rbm27, Gjb6, Scn7a, Rdh14, Vwc2l, Gabra2, Gch1, Eef1akmt2, Tob2, Sirt1, Atp13a4, Cd320, Parp10, Ankrd29,
Snx22, Tmprss11f, Gast, Txnrd1, Il1r2, Vwce, Slc17a6, Cryba4, Odf4, Gpc5, Crygn, Ttc38, Ppp4c, Vwa5a, Ctnnal1, Calhm4, Hspb8, Kcnd3, Tmem87b, Cdc42ep5, Mc3r, Atp5pf, Wnt2b, Iqcf1, Stk36,
Odad1, C1ql2, Zcrb1, Ms4a7, Trim68, Slc25a34, ZNF726, Vcl, Ces4a, Lamp2, Lrat, Lpar6, Eras, Tespa1, Tmx1, Dera, Zswim5, Orai1, Pign, Irs2, Mrap2, Frrs1, Amacr, Arrdc1, C17ORF99,
Thsd4, Pafah1b3, Nsun4, Tmem184b, Upk1b, Trim56, Nol7, Dok7, C2, Kdm4c, Odf1, Or6s1, Junb, Stx18, Fpgs, Agbl1, Lct, Slc2a4, Lrig1, Zbtb49, Nr1h3, Dio1, CYP2C18, Ahcyl2, Mmp15,
Tmem176a, Zfp30, Magel2, Tmub1, Cd69, Rab39a, SERPINB1, Acrv1, Treml2, Cp, B3gnt5, Gpat3, Lgals3bp, Smpd2, Higd1a, Scara5, Gpx2, Pappa, Lrrc3c, Erich6b, Prrx2, KIAA0040, Prr18, Fan1, Sectm1b,
Or1j1, Nfil3, Tdrd1, Nlrp3, Itga2, Mtrf1l, C18ORF8, Lmx1b, Pappa2, APOBEC3B, Ints4, Ubxn2a, Il17rb, Rab11a, Mthfd2, Trpm3, Gpn3, Armcx3, Mmp7, Nxnl2, C17ORF89, Cldn12, Wbp2nl, Apeh, Srebf1
